Organism: Gallus gallus
Source: Gene Ontology annotations
Aspect: molecular function
Evidence codes: IEA electronic annotation

Genes annotated directly (1):
- PIK3R6 (phosphoinositide-3-kinase regulatory subunit 6): contributes to, IEA

Genes annotated directly: enables, IEA (5):
PIK3C2A PIK3CB PIK3CD PIK3CG PIK3CA

GO term: 1-phosphatidylinositol-4,5-bisphosphate 3-kinase activity
Catalysis of the reaction: a 1-phosphatidyl-1D-myo-inositol 4,5-bisphosphate + ATP = a 1-phosphatidyl-1D-myo-inositol 3,4,5-trisphosphate + ADP + H+.
Identifier: GO:0046934
Synonyms: phosphatidylinositol-4,5-bisphosphate 3-kinase activity
Parent terms: is a phosphatidylinositol kinase activity
